1-acylglycerophosphoethanolamine O-acyltransferase activity
Schizosaccharomyces pombe, Gene Ontology annotations

Catalysis of the reaction: a 1-acyl-sn-glycero-3-phosphoethanolamine + an acyl-CoA = a 1,2-diacyl-sn-glycero-3-phosphoethanolamine + CoA.

Identifier: GO:0106262
Parent terms: is a acyltransferase activity, transferring groups other than amino-acyl groups
Aspect: molecular function
Evidence codes: IEA electronic annotation

Genes annotated directly (1):
- ale1 (MBOAT family O-acyltransferase): enables, IEA
